Organism: Saccharomyces cerevisiae S288C
Source: Saccharomyces Genome Database phenotype annotations

Genes whose perturbation gives this phenotype (3):
- GFA1 (glutamine--fructose-6-phosphate transaminase (isomerizing) GFA1): null, heterozygous diploid, systematic mutation set PMID:14718172
- HIP1 (histidine permease): null, heterozygous diploid, systematic mutation set PMID:14718172
- YPL238C: null, heterozygous diploid, systematic mutation set PMID:14718172

Phenotype: resistance to chemicals: decreased (nicardipine)
Parent terms: is a resistance to chemicals: decreased
